Set: GOCC_SARCOPLASM
Species: Homo sapiens
Database: MSigDB 2026.2.Hs, GO cellular component
Description: sarcoplasm
Exact source: GO:0016528

Members (87):
- CASQ2 (calsequestrin 2)
- JPH1 (junctophilin 1)
- ITPR3 (inositol 1,4,5-trisphosphate receptor type 3)
- FABP3 (fatty acid binding protein 3)
- REEP5 (receptor accessory protein 5)
- CALU (calumenin)
- JPH3 (junctophilin 3)
- HSP90B1 (heat shock protein 90 beta family member 1)
- ANK3 (ankyrin 3)
- KLHL41 (kelch like family member 41)
- STRIT1 (small transmembrane regulator of ion transport 1)
- XDH (xanthine dehydrogenase)
- CCDC78 (coiled-coil domain containing 78)
- RTN2 (reticulon 2)
- CMYA5 (cardiomyopathy associated 5)
- THBS1 (thrombospondin 1)
- POMT1 (protein O-mannosyltransferase 1)
- HABP4 (hyaluronan binding protein 4)
- P3H2 (prolyl 3-hydroxylase 2)
- ASPH (aspartate beta-hydroxylase)
- FKBP1B (FKBP prolyl isomerase 1B)
- CACNA2D1 (calcium voltage-gated channel auxiliary subunit alpha2delta 1)
- SYNE2 (spectrin repeat containing nuclear envelope protein 2)
- STIM1 (stromal interaction molecule 1)
- ATP2A3 (ATPase sarcoplasmic/endoplasmic reticulum Ca2+ transporting 3)
- GSTM2 (glutathione S-transferase mu 2)
- SRI (sorcin)
- SLC2A4 (solute carrier family 2 member 4)
- CLEC18B (C-type lectin domain family 18 member B)
- ITPR1 (inositol 1,4,5-trisphosphate receptor type 1)
- ITPR2 (inositol 1,4,5-trisphosphate receptor type 2)
- ANK1 (ankyrin 1)
- TRDN (triadin)
- MRLN (myoregulin)
- MANF (mesencephalic astrocyte derived neurotrophic factor)
- GSN (gelsolin)
- JSRP1 (junctional sarcoplasmic reticulum protein 1)
- H6PD (hexose-6-phosphate dehydrogenase/glucose 1-dehydrogenase)
- AKAP6 (A-kinase anchoring protein 6)
- PLEC (plectin)
- NOS1AP (nitric oxide synthase 1 adaptor protein)
- CAMK2B (calcium/calmodulin dependent protein kinase II beta)
- OPRK1 (opioid receptor kappa 1)
- HAX1 (HCLS1 associated protein X-1)
- NOL3 (nucleolar protein 3)
- BAG5 (BAG cochaperone 5)
- CAMK2G (calcium/calmodulin dependent protein kinase II gamma)
- MB (myoglobin)
- SRL (sarcalumenin)
- ART1 (ADP-ribosyltransferase 1)
- JPH4 (junctophilin 4)
- SLC30A7 (solute carrier family 30 member 7)
- RASD1 (ras related dexamethasone induced 1)
- CAMK2D (calcium/calmodulin dependent protein kinase II delta)
- ATP2A2 (ATPase sarcoplasmic/endoplasmic reticulum Ca2+ transporting 2)
- NOS1 (nitric oxide synthase 1)
- MTMR12 (myotubularin related protein 12)
- HRC (histidine rich calcium binding protein)
- FSD2 (fibronectin type III and SPRY domain containing 2)
- ATP2A1 (ATPase sarcoplasmic/endoplasmic reticulum Ca2+ transporting 1)
- TMEM38B (transmembrane protein 38B)
- FLNC (filamin C)
- AGL (amylo-alpha-1,6-glucosidase and 4-alpha-glucanotransferase)
- CALR (calreticulin)
- PLN (phospholamban)
- FKBP1A (FKBP prolyl isomerase 1A)
- SLC8A3 (solute carrier family 8 member A3)
- DMPK (DM1 protein kinase)
- COL6A1 (collagen type VI alpha 1 chain)
- IRAG1 (inositol 1,4,5-triphosphate receptor associated 1)
- SLN (sarcolipin)
- FKBP1C (FKBP prolyl isomerase family member 1C)
- THBS4 (thrombospondin 4)
- CASQ1 (calsequestrin 1)
- TMEM109 (transmembrane protein 109)
- RYR2 (ryanodine receptor 2)
- RYR1 (ryanodine receptor 1)
- RYR3 (ryanodine receptor 3)
- SYNE1 (spectrin repeat containing nuclear envelope protein 1)
- S100A1 (S100 calcium binding protein A1)
- MEF2C (myocyte enhancer factor 2C)
- TMEM38A (transmembrane protein 38A)
- JPH2 (junctophilin 2)
- CHERP (calcium homeostasis endoplasmic reticulum protein)
- DHRS7C (dehydrogenase/reductase 7C)
- SPOCK1 (SPARC (osteonectin), cwcv and kazal like domains proteoglycan 1)
- SGCD (sarcoglycan delta)
